caffeine oxidase activity
Rattus norvegicus, Gene Ontology annotations

Catalysis of the reaction: caffeine + O2 + 2 H+ + 2 e- = 1,3,7-trimethyluric acid + H2O.

Identifier: GO:0034875
Parent terms: is a oxidoreductase activity, acting on CH or CH2 groups, quinone or similar compound as acceptor
Aspect: molecular function
Evidence codes: ISO sequence orthology

Genes annotated directly (2):
- Cyp1a2 (cytochrome P450, family 1, subfamily a, polypeptide 2): enables, ISO
- Cyp3a2 (cytochrome P450, family 3, subfamily a, polypeptide 2): enables, ISO
